Organism: Homo sapiens
Source: Gene Ontology annotations
Aspect: molecular function
Evidence codes: IDA direct assay; IEA electronic annotation; ISS sequence or structural similarity

Genes annotated directly (1):
- UHRF1 (ubiquitin like with PHD and ring finger domains 1): enables, IDA PMID:30392929; IDA PMID:39607687; ISS; IEA

Further genes annotated to more specific terms (3):
G2E3, HLTF, PHF7

GO term: histone H3 ubiquitin ligase activity
Catalysis of the transfer of ubiquitin to a histone H3 substrate.
Identifier: GO:0141055
Parent terms: is a histone ubiquitin ligase activity
Child terms with annotated genes: histone H3K23 ubiquitin ligase activity (2); histone H3K18 ubiquitin ligase activity (1); histone H3K14 ubiquitin ligase activity (3)
